Organism: Mus musculus
Source: MSigDB 2026.2.Mm, GO biological process

Members (18):
Abcg2, Abi3bp, Ager, Ccdc92, Ccr2, Cd44, Cd83, Clec10a, Cytl1, F2r, Filip1l, Hif1a, Hmox1, Il1a, Lrrc25, Pparg, Timp1, Tlr4

Gene set: GOBP_WOUND_HEALING_INVOLVED_IN_INFLAMMATORY_RESPONSE
wound healing involved in inflammatory response
Exact source: GO:0002246
